# OV-90

Organism: Homo sapiens
Source: Harmonizome dataset COSMIC Cell Line Gene Mutation Profiles
Set type: cell line
Association: gene-cell line associations by mutation of gene in cell line
Measurement: gene mutation by data aggregation

Genes (310):
OR4A13P, FBXW11, HUNK, KIAA1671, SPAG1, PRAMEF1, MSRA, PRKCG, ATRN, UNC80, TMEM132D, RBP3, PLS3, DENND1B, CELSR3, H4C5, SIK2, FBN2, MAML1, NELFCD, CDH11, KLK13, POTED, VPS13D, IL36RN,
UBAP1, TBL1X, MTHFD1L, ZEB2, IFT88, GPLD1, ADAM29, COL6A3, TULP3, PTGES2, MTMR7, PLCH2, GATC, ACSF3, ELP1, FOXN4, STX16, EDEM3, COL6A6, NAIP, IFI27L2, RETSAT, SHKBP1, EMC1, COL6A2,
ZNF746, ANKRD36C, DCAF4L2, LRP5L, THRAP3, TTC39A, UBE2N, AFF4, CEP290, GTF2IRD2, ZCCHC3, LCA5, PCDHB5, INTS5, ADAMTSL2, BCR, CTPS1, NACAD, SLC5A9, MED28, MMRN2, MTCL2, ZNF804B, CCBE1, NBEA,
MTRF1L, TTN, CPO, SHANK1, OR2T1, FCRL5, BRAF, DIP2A, RASL11B, TTYH2, HSPG2, VPS18, KPTN, CDH16, ANK2, DDO, GYS1, BTBD8, CHCHD5, AKNAD1, MC1R, GFPT1, SLC52A2, NOSIP, ITIH4,
CPNE3, SYCP2L, FOXD4L1, LRGUK, APOB, BCOR, CLASP1, FGA, CFDP1, DNMT3A, FGFR4, COX5A, DOCK2, CNTN5, MYLK2, AFAP1L2, NUP210, NRG2, KIDINS220, FOXH1, TP53, ZNF280B, VWF, ST6GALNAC1, GPR153,
POT1, FRMPD4, ANKRD26, CLDN24, VCAN, AMMECR1L, MARCHF10, TOR3A, CRHBP, EPC1, IPO11, EPS8L3, EYA1, PTK7, UTP20, CARD9, BIRC6, KLHL41, ENTREP1, IL31RA, CDC40, SNX31, NRBP1, SIX6, IFIT1,
PHC1, NEK4, MAMDC4, SBF2, GRIK3, ATP8B2, CGN, KRTAP25-1, CPSF4, TRAF1, ABCG5, VRTN, TTK, TNKS2, SH3TC2, GRM7, EXOC1, OR51E2, NUP153, AGPAT1, RGS3, PKD1, LRP3, PDE1C, NECAP2,
SC5D, LILRA6, PCDHB10, COX8C, OXA1L, KRTAP10-9, AASS, SLC12A8, METAP1D, TJP1, FGGY, USP46, ZNF382, NAXD, ZNF252P, RHBG, KIAA1958, PPFIA1, CR1, LAMA3, RYR2, RHPN2, TXLNG, NPHP3, RXRB,
HCRTR1, NOX3, MLKL, TXN, FYB1, FAH, SETX, TAAR2, CDKN2A, MED8, S100G, DNER, DLGAP4, POLR3E, XIRP1, HIVEP3, STARD13, ITGB4, ABCA9, POTEJ, OR4C12, KIF5C, KIR2DL3, ESR1, NUP205,
PCDHB18P, CCAR1, FAM25A, XRCC5, ADAR, S100A1, FTMT, FARP2, CHFR, DENND4A, KALRN, SPEN, MSRB2, SMAD4, EPHB6, ZNF786, HRNR, NR2C1, AREL1, KIR2DL1, PAX8, RGPD1, E2F2, PIF1, COPA,
FOXC1, GALNT7, ZCCHC14, SLC9A5, CARD14, SETD1B, MUC17, SLC10A5, HYKK, POLR2B, MARCHF7, ZNF521, PURB, DLGAP2, BPNT1, IQCC, MTUS1, AHNAK2, MTNR1A, MUC16, TBL1XR1, ABCC6, SLC39A5, DHRS7, CSMD3,
CHRM2, TMPRSS11F, TAS1R3, EHBP1L1, TMTC4, CEACAM8, PDE4DIP, OR1L3, TNFSF13B, CRISPLD1, POTEF, SYT15, ADCY8, UBR4, PNRC1, NRCAM, AVIL, FMN2, ZFYVE26, TGS1, AGMO, MXRA5, ZNF518A, OR10G7, CPT1C,
ALDH1L1, LIPI, HERC6, MELK, OBSCN, EYS, PCM1, MYLK, GANAB, FAM193A
